# type II pneumocyte differentiation

Organism: Canis lupus familiaris
Source: Gene Ontology annotations
Aspect: biological process
Evidence codes: IEA electronic annotation

The process in which a relatively unspecialized cell acquires specialized features of a type II pneumocyte. A type II pneumocyte is a surfactant secreting cell that contains abundant cytoplasm containing numerous lipid-rich multilamellar bodies.

Genes annotated directly (1):
- NFIB (nuclear factor I B): involved in, IEA

Identifier: GO:0060510
Synonyms: great alveolar cell differentiation
Parent terms: is a columnar/cuboidal epithelial cell differentiation; is a lung epithelial cell differentiation
